Pathway: 1,25-dihydroxyvitamin D3 biosynthesis
Species: Homo sapiens
Database: HumanCyc, ConsensusPathDB

Genes (3):
- CYP27B1 (cytochrome P450 family 27 subfamily B member 1)
- CYP2R1 (cytochrome P450 family 2 subfamily R member 1)
- POR (cytochrome p450 oxidoreductase)
